# Adiponectin Measurement

Organism: Homo sapiens
Source: Enrichr library DisGeNET
Set type: genes associated with a disease
Resource: https://www.disgenet.org

Genes (23):
MARCHF1 ADIPOQ ADIPOQ-AS1 ANKRD28 AOPEP ARL15 ATP6V0A2 CDH13 CEP295NL CMIP EIF4A2 FAM107A FSTL4 GNL3 LINC02043 LINC02505 NCOA5 PBRM1 PEPD ST6GAL1 ST6GALNAC3 TIMP2 ZNF664
